Organism: Bos taurus
Source: Gene Ontology annotations
Aspect: molecular function
Evidence codes: IEA electronic annotation

Genes annotated directly: enables, IEA (5):
ATP13A3, ATP13A1, ATP13A4, ATP13A2, ATP13A5

Further genes annotated to more specific terms (16):
ATP1A3, ATP7B, ATP2B1, ATP2A3, ATP12A, ATP2C2, ATP2A1, ATP1A4, ATP1A2, ATP1A1, ATP2B4, ATP2B2, ATP2A2, ATP2C1, ATP7A, ATP4A

GO term: P-type transmembrane transporter activity
Primary active transporter that auto-phosphorylates (hence P) at a key conserved aspartate residue, generating a conformational change that allows transport of the substrate. Hydrolysis of the phosphorylated Asp residue, catalyzed by the actuator (A) domain, results in another state with occluded substrates. Upon dissociation of Mg2+ and Pi, the enzyme reverts to the initial state, in which the counter-transported substrate is released into the cytosol.
Identifier: GO:0140358
Synonyms: E1-E2 ATPase; P-type ATPase
Parent terms: is a ATPase-coupled transmembrane transporter activity
Child terms with annotated genes: P-type ion transporter activity (20)
